ZNF623 human tf ARCHS4 coexpression
Homo sapiens, Enrichr library ARCHS4 TFs Coexp

Set type: genes whose expression correlates most with the named gene across public RNA-seq samples
Resource: http://amp.pharm.mssm.edu/archs4

Genes (299):
ZNF562, RBM12B, SRD5A1, GRIA4, SHPRH, ZNF8, MFN1, LHX6, CCDC122, BLOC1S6, RPL29P33, XPNPEP3, ZNF217, HMGB1P39, IQANK1, ZNF26, DOK6, SETD7, BMPR2, CAND1, TNRC6A, PCDHGA1, RBFOX2, ADAMTSL3, PTK2,
CYSLTR1, APPBP2, RNF112, TSHZ2, BCL2L14, KCNV1, INTU, WDPCP, CBFA2T2, B4GALNT2, RP11-30L15.4, ZNF774, SHMT1P1, AKR1B15, RP11-366I13.3, NKAIN1, SOS1, LPAR5, CCDC43, CCDC186, RP11-182J1.14, NR2C2, GOLGA2P2Y, RSPRY1, SLFN12L,
ADGRD2, STK36, CTB-167G5.7, VPS13B, ZNF264, KDM5B, NRG1, ZNF222, RP11-791G16.2, GSK3B, SLC38A1, FAM111B, MIPOL1, HSDL1, KIAA0408, CCL27, TMPRSS12, FAM171B, TIGD1, B3GALNT2, PLAGL1, CDK14, SPATA6L, NXPH1, CTC-512J12.6,
DACT3, FAM234B, TLCD2, DNAJC14, LRRC37A5P, MANSC1, SETMAR, ZNF621, PRR3, BRIP1, NOL9, SZT2, ARHGEF12, RAB6C, RPAP2, TMEM106B, ASPA, OTUD7B, RP11-763B22.7, AC024560.3, GJC1, SPG11, TBC1D32, RP11-165H4.2, ARC,
ARK2N, GTF2IRD2, AC011742.3, S1PR3, ZNF37A, RP3-348I23.3, KCNMB4, PCDHB17P, LCORL, ZNF587, GOLGA2P5, RPL7L1, ROBO2, NEMP2, FTO, ZEB1, ZNF37BP, TANC2, OXT, CLASP2, ITGA6, CDKL5, GAN, NEDD4, TMEM196,
RP11-299J3.6, IBA57, ADAM32, KIAA1143, CYB5R4, HSBP1, ARGFXP1, GTF2I, WDCP, MGA, APPL1, UHRF2P1, HBS1L, NRCAM, TNKS, CCDC144A, MED13, CHD6, APC, ZNF24, CDC42P1, CDC5L, TSLIG2, ACOT11, UTP14A,
SLC16A14, FOXK1, ANGPT2, POLR3A, ARL17A, RO60, ZNF519, FITM2, JRK, MBD5, SETBP1, GSTCD, CEP19, CNTLN, MEAK7, MDM4, LRRC58, RP11-326E7.1, USP54, AACS, ZZZ3, AP4S1, SNAPC3, FBXL2, RPGRIP1L,
RP11-473O4.1, TBC1D5, KIAA1328, H2AC10P, ZNF620, AC004985.12, ACVR2B, HELB, MORC4, MBTPS2, HAPSTR1, SPPL3, GLYATL2, CSNK1G1, GRIK3, ZBED8, GPR12, RP11-849F2.7, PAICSP4, HELZ, FAM241A, USP40, BLCAP, RP11-749H20.3, RP11-759F5.1,
SFT2D2, HOOK3, EXOC7, SNRPGP14, RP11-455G16.1, RPF2P1, UBR5, ZNF471, APAF1, USP37, LMBR1, ZSCAN30, PRR14L, POT1, VEZT, ZBTB37, EFCAB3, POLR2MP1, SLC25A30, EFCAB12, FSIP2, RPL21P132, C7, MAPKAPK5, DNAJC10,
ZNF442, POLR3B, DOCK7, TSPAN10, PCDHGA8, PRR16, RP11-284B18.3, ATF7, ZNF460, FAM228B, RP3-375P9.2, THSD1, FBXL20, RAI2, VPS13C, RP11-552F3.12, BEST3, FARP2, EPB41L4A, FP325331.1, MTND4P11, AC025335.1, CCDC125, RPS10P3, MAP2K6,
ZNF445, RP11-1348G14.6, CTD-3105H18.14, RBSN, XRCC2, OSBPL10, PIK3C3, NOPCHAP1, SLC22A14, SNX29P2, POU5F2, CPNE3, GCSHP3, TRPM7, RBM28, FRK, CASP8AP2, BICD1, CTC1, CCP110, ST6GALNAC4P1, PEAK1, ANGEL2, EMX1, CCDC169,
SUDS3, WTIP, CSMD3, KCTD19, AL365202.1, NBR2, ZFX, TAOK1, RP11-551L14.4, TNRC6B, CFAP69, MCF2L2, TNFRSF25, PGM2L1, CYB5R5, SMG1, ZC3H11D, LRFN5, SCAF8, SNX18P3, CYP46A1, TRIM37, RP11-12A20.4, RPL7AP25
